Organism: Danio rerio
Source: ZFIN single-gene phenotypes, by affected structure or process
Aspect: biological process

Genes whose perturbation gives this phenotype (1):
- cald1b (caldesmon 1b): (disrupted) WT + MO1-cald1b ZDB-PUB-081105-18

Further genes annotated to more specific terms (134):
- adamts16 (ADAM metallopeptidase with thrombospondin type 1 motif, 16)
- afp4 (antifreeze protein type IV)
- aldh1l1 (aldehyde dehydrogenase 1 family, member L1)
- alkbh4 (alkB homolog 4, lysine demethylase)
- ap2a1 (adaptor related protein complex 2 subunit alpha 1)
- apela (apelin receptor early endogenous ligand)
- aplnra (apelin receptor a)
- apoa2 (apolipoprotein A-II)
- apoc1 (apolipoprotein C1)
- arhgef7b (Rho guanine nucleotide exchange factor 7b)
- atrn (attractin)
- bcl2l10 (BCL2 like 10)
- bmb (brambleberry)
- cacnb4a (calcium voltage-gated channel auxiliary subunit beta 4a)
- cacnb4b (calcium voltage-gated channel auxiliary subunit beta 4b)
- casp3a (caspase 3, apoptosis-related cysteine peptidase a)
- cd248b (CD248 molecule, endosialin b)
- cdh1 (cadherin 1, type 1, E-cadherin (epithelial))
- cdh11 (cadherin 11, type 2, OB-cadherin (osteoblast))
- cdh2 (cadherin 2, type 1, N-cadherin (neuronal))
- cdk5rap3 (CDK5 regulatory subunit associated protein 3)
- cfl1 (cofilin 1)
- chuk (component of inhibitor of nuclear factor kappa B kinase complex)
- cldne (claudin e)
- clip1a (CAP-GLY domain containing linker protein 1a)
- cthrc1a (collagen triple helix repeat containing 1a)
- ctnna1 (catenin alpha 1)
- ctsba (cathepsin Ba)
- cyp11a1.1 (cytochrome P450 family 11 subfamily A member 1, tandem duplicate 1)
- cyp11a1.2 (cytochrome P450 family 11 subfamily A member 1, tandem duplicate 2)
- def6a (DEF6 guanine nucleotide exchange factor a)
- depdc1b (DEP domain containing 1B)
- dhfr (dihydrofolate reductase)
- dhx16 (DEAH-box helicase 16)
- diaph2 (diaphanous related formin 2)
- dsc2l (desmocollin 2 like)
- dsg2.1 (desmoglein 2, tandem duplicate 1)
- dvl2 (dishevelled segment polarity protein 2)
- dvl3a (dishevelled segment polarity protein 3a)
- eftud2 (elongation factor Tu GTP binding domain containing 2)
- emx2 (empty spiracles homeobox 2)
- epcam (epithelial cell adhesion molecule)
- ezrb (ezrin b)
- fcsk (fucose kinase)
- fdx1 (ferredoxin 1)
- flot2a (flotillin 2a)
- foxc1a (forkhead box C1a)
- foxd3 (forkhead box D3)
- fscn1a (fascin actin-bundling protein 1a)
- fzd8a (frizzled class receptor 8a)
- g6pd (glucose-6-phosphate dehydrogenase)
- git2a (GIT ArfGAP 2a)
- grhl3 (grainyhead like transcription factor 3)
- grk5 (G protein-coupled receptor kinase 5)
- hs2st1a (heparan sulfate 2-O-sulfotransferase 1a)
- hspa8 (heat shock protein 8)
- ints6 (integrator complex subunit 6)
- irf6 (interferon regulatory factor 6)
- jmjd6 (jumonji domain containing 6, arginine demethylase and lysine hydroxylase)
- katnal2 (katanin p60 subunit A like 2)
- kcnb1 (potassium voltage-gated channel subfamily B member 1)
- lamb1a (laminin subunit beta 1a)
- lin28ab (lin-28 RNA binding posttranscriptional regulator Ab)
- lin28b (lin-28 RNA binding posttranscriptional regulator B)
- lrp5 (low density lipoprotein receptor-related protein 5)
- lta4h (leukotriene A4 hydrolase)
- ltb4r (leukotriene B4 receptor)
- mab21l2 (mab-21-like 2)
- map2k4b (mitogen-activated protein kinase kinase 4b)
- mapkapk2a (MAPK activated protein kinase 2a)
- marcksb (myristoylated alanine-rich protein kinase C substrate b)
- megf8 (multiple EGF-like-domains 8)
- mlx (MAX dimerization protein MLX)
- mlxip (MLX interacting protein)
- mxtx2 (mix-type homeobox gene 2)
- nanog (nanog homeobox)
- npc1 (Niemann-Pick disease, type C1)
- nsdhl (NAD(P) dependent 3-beta-hydroxysteroid dehydrogenase NSDHL)
- ntn1a (netrin 1a)
- paf1 (PAF1 homolog, Paf1/RNA polymerase II complex component)
- pax2a (paired box 2a)
- pcdh18a (protocadherin 18a)
- pfn1 (profilin 1)
- pigp (phosphatidylinositol glycan anchor biosynthesis, class P)
- pitx2 (paired-like homeodomain 2)
- pmaip1 (phorbol-12-myristate-13-acetate-induced protein 1)
- porcn (porcupine O-acyltransferase)
- pou5f3 (POU domain, class 5, transcription factor 3)
- prmt6 (protein arginine methyltransferase 6)
- prmt7 (protein arginine methyltransferase 7)
- prmt8b (protein arginine methyltransferase 8b)
- prnpb (prion protein b)
- ptenb (phosphatase and tensin homolog B)
- ptger4a (prostaglandin E receptor 4 (subtype EP4) a)
- ptges (prostaglandin E synthase)
- ptgs1 (prostaglandin-endoperoxide synthase 1)
- ptk2ab (protein tyrosine kinase 2ab)
- rab25a (RAB25, member RAS oncogene family a)
- rab25b (RAB25, member RAS oncogene family b)
- rab5ab (RAB5A, member RAS oncogene family, b)
- rab5c (RAB5C, member RAS oncogene family)
- rarga (retinoic acid receptor gamma a)
- rerea (arginine-glutamic acid dipeptide (RE) repeats a)
- rhov (ras homolog family member V)
- rnf111 (ring finger protein 111)
- satb2 (SATB homeobox 2)
- sdc2 (syndecan 2)
- sdc3 (syndecan 3)
- sdc4 (syndecan 4)
- sdcbp2 (syndecan binding protein (syntenin) 2)
- sec14l8 (SEC14-like lipid binding 8)
- slbp (stem-loop histone mRNA binding protein)
- slc39a10 (solute carrier family 39 member 10)
- sox19b (SRY-box transcription factor 19b)
- sphk2 (sphingosine kinase 2)
- swap70b (switching B cell complex subunit SWAP70b)
- syne2b (spectrin repeat containing, nuclear envelope 2b)
- tbp (TATA box binding protein)
- tdgf1 (teratocarcinoma-derived growth factor 1)
- tfap2a (transcription factor AP-2 alpha)
- tln1 (talin 1)
- tnfsf18 (TNF superfamily member 18)
- tnika (TRAF2 and NCK interacting kinase a)
- tut7 (terminal uridylyl transferase 7)
- unga (uracil DNA glycosylase a)
- usp4 (ubiquitin specific peptidase 4)
- vangl2 (VANGL planar cell polarity protein 2)
- vgll4a (vestigial-like family member 4a)
- vol
- wee1 (WEE1 G2 checkpoint kinase)
- wnt5b (wingless-type MMTV integration site family, member 5b)
- ybx1 (Y box binding protein 1)
- yes1 (YES proto-oncogene 1, Src family tyrosine kinase)
- yy1a (YY1 transcription factor a)

Phenotype: morphogenesis of an epithelial sheet
The process in which the anatomical structures of an epithelial sheet are generated and organized. An epithelial sheet is a flat surface consisting of closely packed epithelial cells.
Identifier: GO:0002011
Parent terms: is a morphogenesis of an epithelium
Child terms with annotated genes: neural plate elongation (10); closure of optic fissure (18); epiboly (107)
